GO Biological Process Annotations 2023
Organism: Homo sapiens
Source: Harmonizome
curated annotations of genes with biological processes

negative regulation of gap junction assembly: ACE, IL1B
  Any process that stops, prevents or reduces the frequency, rate or extent of gap junction assembly. (Gene Ontology, GO_1903597)
pyrimidine dimer repair: CRY2, SIRT1
  The repair of UV-induced T-T, C-T and C-C dimers. (Gene Ontology, GO_0006290)
protein localization to nucleoplasm: NOP53, FYRD1
renal sodium ion absorption: CLCNKB, KLHL3, MAGED2, SGK1, WNK4
  A renal system process in which sodium ions are taken up from the collecting ducts and proximal and distal loops of the nephron. In non-mammalian species, absorption may occur in related structures. (Gene Ontology, GO_0070294)
regulation of hydrogen peroxide catabolic process: HP, SNCA
  Any process that modulates the frequency, rate or extent of hydrogen peroxide catabolic process. (Gene Ontology, GO_2000295)
silver ion transmembrane transport: SLC31A1
copper ion export: ATP7A, ATP7B
  The directed movement of copper ions out of a cell or organelle. (Gene Ontology, GO_0060003)
regulation of DNA primase activity: GINS1, GINS2, GINS3, GINS4, PRIM2
histone H3-K4 acetylation: LDB1
  The modification of histone H3 by the addition of an acetyl group to a lysine residue at position 4 of the histone. (Gene Ontology, GO_0043973)
regulation of B cell chemotaxis: PTK2B, XCL1
  Any process that modulates the frequency, rate or extent of B cell chemotaxis. (Gene Ontology, GO_2000537)
fatty-acyl-CoA catabolic process: ABCD1, ACOT7, FITM2, NUDT19, NUDT7, NUDT8
  The chemical reactions and pathways resulting in the breakdown of a fatty-acyl-CoA, any derivative of coenzyme A in which the sulfhydryl group is in thiolester linkage with a fatty-acyl group. (Gene Ontology, GO_0036115)
renal potassium excretion: CLN3
positive regulation of GTP binding: CLN5
carnitine metabolic process, CoA-linked: ACADL, ACADM, CRAT
  The chemical reactions and pathways involving carnitine, where metabolism is linked to CoA. (Gene Ontology, GO_0019254)
protein autosumoylation: ZBED1
positive regulation of DNA endoreduplication: E2F7, E2F8
  Any process that activates or increases the frequency, rate or extent of DNA endoreduplication. (Gene Ontology, GO_0032877)
cellular response to cobalt ion: BNIP3, TIGAR
  Any process that results in a change in state or activity of a cell (in terms of movement, secretion, enzyme production, gene expression, etc.) as a result of a cobalt ion stimulus. (Gene Ontology, GO_0071279)
copper ion transmembrane transport: ATP7A, ATP7B, SLC31A1
  The directed movement of copper cation across a membrane. (Gene Ontology, GO_0035434)
medium-chain fatty-acyl-CoA catabolic process: ACOT7, NUDT19, NUDT7, NUDT8
  The chemical reactions and pathways resulting in the breakdown of medium-chain fatty-acyl-CoAs, any derivative of coenzyme A in which the sulfhydryl group is in a thioester linkage with a medium-chain fatty-acyl group. A medium-chain fatty acid is a fatty acid with a chain length of between C6 and C12. (Gene Ontology, GO_0036114)
endoplasmic reticulum-Golgi intermediate compartment organization: GBF1, STX17
  A process that is carried out at the cellular level which results in the assembly, arrangement of constituent parts, or disassembly of the endoplasmic reticulum (ER)-Golgi intermediate compartment. (Gene Ontology, GO_0097111)
response to copper ion starvation: AOC1
calcium activated phospholipid scrambling: ANO6, ANO7
  The movement of a population of phospholipid molecules from one leaflet of the plasma membrane bilayer to the opposite leaflet as a result of a calcium stimulus. (Gene Ontology, GO_0061588)
ribonucleotide catabolic process: HINT1
  The chemical reactions and pathways resulting in the breakdown of a ribonucleotide, a compound consisting of ribonucleoside (a base linked to a ribose sugar) esterified with a phosphate group at either the 3' or 5'-hydroxyl group of the sugar. (Gene Ontology, GO_0009261)
atrial septum secundum morphogenesis: GATA4
  The process in which anatomical structure of an atrial septum secundum is generated and organized. (Gene Ontology, GO_0003290)
regulation of terminal button organization: VPS35
  Any process that modulates the frequency, rate or extent of terminal button organization. (Gene Ontology, GO_2000331)
carbon tetrachloride metabolic process: CYP2E1
cellular response to arsenite ion: DHX36, SLC38A2, VCP, ZFAND1
regulation of actin filament severing: MYH9
positive regulation of DNA methylation: DNMT3L, MECP2, MYC, WT1
regulation of DNA duplex unwinding: POT1, SUB1, TOP2A
